Organism: Homo sapiens
Source: DisGeNET, all sources
Class: Neoplastic Process

Score 0.3 or more (36):
- ALOX5 (arachidonate 5-lipoxygenase)
- APC (APC regulator of Wnt signaling pathway)
- ATP1A1 (ATPase Na+/K+ transporting subunit alpha 1)
- ATP2A3 (ATPase sarcoplasmic/endoplasmic reticulum Ca2+ transporting 3)
- ATP2B3 (ATPase plasma membrane Ca2+ transporting 3)
- BCL2 (BCL2 apoptosis regulator)
- BCL2L1 (BCL2 like 1)
- CACNA1D (calcium voltage-gated channel subunit alpha1 D)
- CTNNB1 (catenin beta 1)
- CYP1B1 (cytochrome P450 family 1 subfamily B member 1)
- GJA1 (gap junction protein alpha 1)
- GJB1 (gap junction protein beta 1)
- IGF1 (insulin like growth factor 1)
- KCNJ5 (potassium inwardly rectifying channel subfamily J member 5)
- KRAS (KRas proto-oncogene, GTPase)
- MTRR (5-methyltetrahydrofolate-homocysteine methyltransferase reductase)
- MUC2 (mucin 2, oligomeric mucus/gel-forming)
- NF1 (neurofibromin 1)
- PRL (prolactin)
- PTMA (prothymosin alpha)
- SELENOP (selenoprotein P)
- SLC19A1 (solute carrier family 19 member 1)
- TCN2 (transcobalamin 2)
- TP53 (tumor protein p53)
- TSHR (thyroid stimulating hormone receptor)
- TXNRD1 (thioredoxin reductase 1)
- VHL (von Hippel-Lindau tumor suppressor)
- AIP (AHR interacting HSP90 co-chaperone)
- ABCG2 (ATP binding cassette subfamily G member 2 (JR blood group))
- SUZ12 (SUZ12 polycomb repressive complex 2 subunit)
- AMACR (alpha-methylacyl-CoA racemase)
- TRPM7 (transient receptor potential cation channel subfamily M member 7)
- MIR144 (microRNA 144)
- MIR345 (microRNA 345)
- MIR425 (microRNA 425)
- MIR497 (microRNA 497)

Disease: Adenoma, Monomorphic
UMLS: C0205649
